Natural killer cell, Peripheral blood, Rhabdoid Tumor
Homo sapiens, CellMarker 2.0

Cell Ontology: CL:0000623
Papers: Clonally Expanded T Cells Reveal Immunogenicity of Rhabdoid Tumors. Cancer cell 2019 (PMID 31708437)
Tissue: Peripheral blood
Condition: Rhabdoid Tumor

Marker genes (1):
- KLRB1 (killer cell lectin like receptor B1): experiment (PMID 31708437)
